Organism: Rattus norvegicus
Source: Gene Ontology annotations
Aspect: biological process
Evidence codes: IEA electronic annotation; ISO sequence orthology

Genes annotated directly (4):
- Rb1 (RB transcriptional corepressor 1): involved in, IEA; ISO
- Tnxb (tenascin XB): involved in, IEA; ISO
- Colgalt1 (collagen beta(1-O)galactosyltransferase 1): involved in, ISO
- Efemp2 (EGF-like fibulin extracellular matrix protein 2): involved in, ISO

GO term: positive regulation of collagen fibril organization
Any process that activates or increases the frequency, rate or extent of collagen fibril organization.
Identifier: GO:1904028
Synonyms: positive regulation of collagen fibril organisation; positive regulation of fibrillar collagen organization; up regulation of collagen fibril organisation; up regulation of collagen fibril organization; up regulation of fibrillar collagen organization; up-regulation of collagen fibril organisation
Parent terms: is a positive regulation of extracellular matrix organization; is a regulation of collagen fibril organization
Regulates: positively regulates collagen fibril organization
